Disease: Sick Sinus Syndrome 1, Autosomal Recessive
Species: Rattus norvegicus
Database: Rat Genome Database disease ontology annotations
Identifier: DOID:9003705
Synonyms: congenital absence of sinus rhythm; FAMILIAL SICK SINUS SYNDROME; sick sinus syndrome 1; Sick Sinus Syndrome, Congenital; Sinus Bradycardia Syndrome, Familial; Sinus Node Disease, Familial, Autosomal Recessive
Parent terms: is a sick sinus syndrome
Evidence codes: ISO sequence orthology

Genes annotated directly (1):
- Scn5a (sodium voltage-gated channel alpha subunit 5): ISO from CTD; ISO from ClinVar PMID:10508990; ISO from ClinVar PMID:25904541; 4 more | susceptibility, ISO from OMIM
